Organism: Homo sapiens
Source: Enrichr library Rare Diseases AutoRIF Gene Lists
Set type: genes associated with a disease
Resource: https://amp.pharm.mssm.edu/geneshot/

Genes (108):
- ABCD1 (ATP binding cassette subfamily D member 1)
- ABCD2 (ATP binding cassette subfamily D member 2)
- ABCD3 (ATP binding cassette subfamily D member 3)
- ABCD4 (ATP binding cassette subfamily D member 4)
- ABR (ABR activator of RhoGEF and GTPase)
- ACOX1 (acyl-CoA oxidase 1)
- AGA (aspartylglucosaminidase)
- AGPS (alkylglycerone phosphate synthase)
- AGT (angiotensinogen)
- AIF1 (allograft inflammatory factor 1)
- AMACR (alpha-methylacyl-CoA racemase)
- AMN (amnion associated transmembrane protein)
- APP (amyloid beta precursor protein)
- BAD (BCL2 associated agonist of cell death)
- BCAP31 (B cell receptor associated protein 31)
- BCR (BCR activator of RhoGEF and GTPase)
- C2 (complement C2)
- C3 (complement C3)
- C6 (complement C6)
- C7 (complement C7)
- CA2 (carbonic anhydrase 2)
- CAPS (calcyphosine)
- CAPS2 (calcyphosine 2)
- CASP1 (caspase 1)
- CASP3 (caspase 3)
- CBS (cystathionine beta-synthase)
- CCL22 (C-C motif chemokine ligand 22)
- CD34 (CD34 molecule)
- CD4 (CD4 molecule)
- CD68 (CD68 molecule)
- COIL (coilin)
- CTNS (cystinosin, lysosomal cystine transporter)
- CYP27A1 (cytochrome P450 family 27 subfamily A member 1)
- DAO (D-amino acid oxidase)
- DAOA (D-amino acid oxidase activator)
- DBP (D-box binding PAR bZIP transcription factor)
- DNM1L (dynamin 1L)
- EHHADH (enoyl-CoA hydratase and 3-hydroxyacyl CoA dehydrogenase)
- ELOVL1 (ELOVL fatty acid elongase 1)
- ERG (ETS transcription factor ERG)
- F2 (coagulation factor II, thrombin)
- FAR1 (fatty acyl-CoA reductase 1)
- FAS (Fas cell surface death receptor)
- FAT1 (FAT atypical cadherin 1)
- G6PD (glucose-6-phosphate dehydrogenase)
- GAL (galanin and GMAP prepropeptide)
- GAN (gigaxonin)
- GNPAT (glyceronephosphate O-acyltransferase)
- HLA-A (major histocompatibility complex, class I, A)
- HLA-DRB1 (major histocompatibility complex, class II, DR beta 1)
- HP (haptoglobin)
- HSD17B4 (hydroxysteroid 17-beta dehydrogenase 4)
- IL1B (interleukin 1 beta)
- IL2 (interleukin 2)
- INS (insulin)
- L1CAM (L1 cell adhesion molecule)
- MAL (mal, T cell differentiation protein (MAL blood group))
- MBP (myelin basic protein)
- MEFV (MEFV innate immunity regulator, pyrin)
- MFF (mitochondrial fission factor)
- MOG (myelin oligodendrocyte glycoprotein)
- MTOR (mechanistic target of rapamycin kinase)
- MTR (5-methyltetrahydrofolate-homocysteine methyltransferase)
- MVK (mevalonate kinase)
- MYC (MYC proto-oncogene, bHLH transcription factor)
- NDRG1 (N-myc downstream regulated 1)
- NLRP12 (NLR family pyrin domain containing 12)
- NLRP3 (NLR family pyrin domain containing 3)
- NOS2 (nitric oxide synthase 2)
- PEX1 (peroxisomal biogenesis factor 1)
- PEX10 (peroxisomal biogenesis factor 10)
- PEX11A (peroxisomal biogenesis factor 11 alpha)
- PEX11B (peroxisomal biogenesis factor 11 beta)
- PEX12 (peroxisomal biogenesis factor 12)
- PEX13 (peroxisomal biogenesis factor 13)
- PEX14 (peroxisomal biogenesis factor 14)
- PEX16 (peroxisomal biogenesis factor 16)
- PEX19 (peroxisomal biogenesis factor 19)
- PEX2 (peroxisomal biogenesis factor 2)
- PEX26 (peroxisomal biogenesis factor 26)
- PEX3 (peroxisomal biogenesis factor 3)
- PEX5 (peroxisomal biogenesis factor 5)
- PEX5L (peroxisomal biogenesis factor 5 like)
- PEX6 (peroxisomal biogenesis factor 6)
- PEX7 (peroxisomal biogenesis factor 7)
- PGC (progastricsin)
- PGD (phosphogluconate dehydrogenase)
- PHEX (phosphate regulating endopeptidase X-linked)
- PHYH (phytanoyl-CoA 2-hydroxylase)
- PLP1 (proteolipid protein 1)
- POMC (proopiomelanocortin)
- PTS (6-pyruvoyltetrahydropterin synthase)
- RAC1 (Rac family small GTPase 1)
- REN (renin)
- RHO (rhodopsin)
- RHOA (ras homolog family member A)
- SCD (stearoyl-CoA desaturase)
- SCP2 (sterol carrier protein 2)
- SP1 (Sp1 transcription factor)
- SRC (SRC proto-oncogene, non-receptor tyrosine kinase)
- SREBF1 (sterol regulatory element binding transcription factor 1)
- ST14 (ST14 transmembrane serine protease matriptase)
- STAR (steroidogenic acute regulatory protein)
- TG (thyroglobulin)
- TLR4 (toll like receptor 4)
- TNF (tumor necrosis factor)
- TNFRSF1A (TNF receptor superfamily member 1A)
- TRIM37 (tripartite motif containing 37)

Set: Hyperpipecolatemia
